Rab guanyl-nucleotide exchange factor activity (GO:0017112)
Saccharomyces cerevisiae, YeastEnrichr library GO Molecular Function 2018

Set type: genes annotated to a Gene Ontology molecular function

Genes (11):
- TRS65 (Trs65p)
- BET5 (TRAPP subunit BET5)
- CCZ1 (Ccz1p)
- BET3 (TRAPP complex core subunit BET3)
- TRS23 (TRAPP subunit TRS23)
- RIC1 (Ric1p)
- RGP1 (Rgp1p)
- TRS120 (TRAPPII-specific subunit TRS120)
- MON1 (guanine nucleotide exchange factor MON1)
- TRS31 (TRAPP subunit TRS31)
- TRS130 (transport protein particle complex II subunit TRS130)
